HSF1 (heat shock transcription factor 1)
Homo sapiens, ChIP-Atlas target genes

Method: ChIP-seq peaks within 1 kb of the transcription start site, averaged over public experiments; at most 1,000 genes are listed

Genes ranked by mean peak score (1000):
HSPE1-MOB4, HSPE1, HSPD1, HSP90AA1, USPL1, HMGB1, DNAJB6, HSPH1, XPNPEP3, ST13, PWWP3A, HSP90AB1, COMMD1, CCT4, HSPA8, UBB, STIP1, DNAJA1, APTX, DNAJB1, TCP1, MRPL18, FKBP4, PTGES3, HSPA1B,
CHORDC1, ZFAND2A, PGAM5, CCDC117, DGKE, C17orf67, SLC5A3, MRPS6, TRA2B, ABHD3, CACYBP, RANGAP1, HSPB1, VIPAS39, AHSA1, HSPA1L, HSPA1A, SERPINH1, NUDC, RHBDD2, HSPA4, UBQLN1, TIMM21, FBXO15, MORF4L2,
CDK3, EIF1AD, BANF1, NOP58, MTRNR2L8, BAG3, HNRNPA2B1, CBX3, HSPA6, FBXL14, ZNF473, VRK3, PGK1, GTF3C3, CKS2, MTRNR2L2, RBM23, DEDD2, LRIF1, AZIN1, DSCAML1, UBC, PCBD1, NBPF19, SPR,
PPID, ENGASE, SERINC4, HYPK, NBPF14, TSACC, CCT3, TCTN1, TPD52L2, CCT5, ATPSCKMT, HSPA4L, SOD1, NXT2, FXR1, PTOV1, GPBP1, METTL23, JMJD6, DCLRE1B, AP4B1, EIF5, UBE2D3, CLU, DNAJB2,
P4HA2, TAF7, TMEM95, PSPH, CCT6A, KNTC1, RGPD2, RGPD1, ME1, KANSL1L, SH3BGR, CGAS, KAT2A, CCT7, HIKESHI, HAO2, ACOT7, TPT1, MORC4, PRADC1, PRKCSH, ODAD3, NBPF10, RHBDD3, EWSR1,
MATCAP2, NECAP2, UBFD1, EARS2, EEF1G, SNAP23, MBOAT2, PKNOX1, PMVK, RAB3IP, RAB39A, BMS1, CLK1, HSPA9, ANLN, DNAJC7, NUCB1, NKIRAS2, MAT2A, BCO2, HSD17B7, TRMT112, PRDX5, GPHRB, ASCC1,
ANAPC16, CRYZ, GPHRA, TYW3, DNAJA4, SENP1, PFKM, JUN, KLHL25, SHOC1, MCU, DAZL, IER5, SUGT1, ZNF83, GPN1, CCDC121, MBOAT7, ATP2C1, SHC1, CKS1B, SPHK2, SPO11, RPL18, PAPOLA,
NFKBIZ, SNX3, SELENOW, NUDT9, EIF2B5, ELOVL5, CHRNA5, TSEN15, ITGB3BP, EFCAB7, SRSF5, MVB12A, HIBCH, NKRF, FBXO47, UBE2B, CDKL3, CCT8, TM2D3, NBPF20, TMEM259, DNAJB4, SFT2D3, NR2F2, SLC3A2,
ACTR3C, UBR2, LRRC61, PNMA8A, STAT6, ARMCX5-GPRASP2, SARAF, GPRASP2, EIF4A2, BST2, EPCAM, ZNF497, STAT2, AP4E1, NAA16, MTRF1, WDR54, C2orf81, CCDC102A, RHPN1, MLH1, EPM2AIP1, RGS2, TP53BP1, CHCHD10,
DNAJB5, APP, C1orf159, DYNLL1, NGRN, PRKD2, N4BP2L2, FAM149A, ACER2, TENT5A, METTL21A, CFAP91, OAZ1, PRDX1, NBPF26, DYNLT2, ERMARD, FAM107B, DMRTB1, EFCAB13, NUTF2, CENPT, PLOD1, WBP2, DARS1,
BAG2, SMG5, ZSCAN31, DYNC2H1, KLHL18, KIF9, INTS2, ZNF76, SIK3, MPV17L2, MTRNR2L9, RFX2, FOXJ1, MTCH1, P4HA1, PSMC5, FTSJ3, FMR1NB, ATL3, M6PR, KLRG1, RPL39, CENPA, RFPL2, CMIP,
PRMT3, NSA2, GFM2, SLC45A4, SRP68, SLC39A1, CREB3L4, TP53RK, POLE3, C9orf43, ZNF747, RFX1, CAMK2G, RALY, TSEN34, ZNHIT1, PLOD3, LRP2BP, ANKRD37, CCNG1, STAG2, ZNF761, CFAP43, JUND, CCND3,
LMAN2L, SPATS2L, STK40, ZNF337, ZNF227, C15orf40, CCT2, KIF1C, INCA1, SLC26A5, BOD1, KDM2A, JOSD1, NBPF9, SPINDOC, SP110, PRDM10, SLBP, TTC23L, ACAP2, HSBP1, BMP4, DMWD, ZNF436, CFAP54,
NCSTN, COPA, SDCBP2, TRAF2, MOK, MATR3, CAP2, ZHX1-C8orf76, ZHX1, YJU2B, CLUH, IER5L, PRMT2, USP54, MTDH, WDR38, COPS7A, TMEM97, POFUT3, DYNC2I2, CSRP2, RAN, CHLSN, GBA1, SRP14,
KIF21A, RFC5, PTPN13, PDE6G, HPRT1, OPA1, ZNF839, PTPN1, RNFT1, PPAN-P2RY11, PPAN, NBPF7P, BCAP31, ABCD1, FTL, KLHL12, RNF216, UBE2O, AANAT, ING5, STRAP, PIGF, NTAN1, DUSP3, ANKRD12,
RPS29, RRP7A, AHCTF1, PHF8, MICB, RPAIN, NUP88, TECPR2, CINP, ATP6V1G1, FTCD, CASP7, OTULIN, RTF2, XPO1, ANKAR, TICRR, DONSON, HSDL1, DNAAF1, PRR13, JAK3, TMED5, CCDC18, SEMA4B,
SENP3, MOCS2, SMKR1, KHDRBS1, PGF, USP30, SLC8B1, USP51, GLRA3, MZF1, TPM1, CDC14A, PDE4A, HERC4, STX16, SYT8, ACBD3, SORBS1, SULT1A4, SULT1A3, DSE, PACS1, MRPL53, LYSMD3, SYNE3,
CAB39, DNTTIP2, DMAP1, KIF14, NEK10, PARK7, HNRNPF, MTRNR2L10, EFHC1, KLHL27, RTN4, CHD3, WDR35, UBE4B, MYH9, BCL7C, NADK, HNMT, BID, SETD5, CSNK1G2, PITPNB, RAC1, TMPRSS4, DNMT3B,
BBS1, FAM120B, TPD52, FBXL13, ARMC10, TMEM9, AHI1, DHX34, UFL1, SPMAP2L, RHEBL1, CRIPT, NDUFA12, MRPL48, NOL11, ACHE, YWHAE, ZCWPW2, SERHL2, AZI2, SH3KBP1, ABCA3, DTX4, MYO6, SMG8,
LY6K, ATP5MJ, CLTC, ABI2, TSNAXIP1, RANBP10, TRIM36, MRFAP1L1, CFAP418, MTHFD2L, ORC5, SAMTOR, DICER1, B9D1, SDHAF2, CPSF7, DYNC1I2, ANGEL1, CFAP263, WHRN, SDHA, CCDC127, TSPYL4, LTBP4, NBL1,
PRMT5, PIN1, P4HTM, ZFYVE9, RNF32, CPED1, ALDH1A2, NDUFS7, ADCK5, POFUT2, CHCHD3, SACM1L, RSL1D1, IDNK, SCAF1, SSBP2, PDCD1, PSMD10, LDHB, DFFA, PLAGL1, ZNF326, EFCAB12, NEIL2, MRPL45,
TPP1, RMDN1, MIA3, CADM2, BRD2, ATG4A, CACFD1, CPEB4, KIF2A, GRTP1, ACIN1, DDIT4, SIK1B, SIK1, YWHAG, ALOXE3, RBM3, ZNF701, RSPH14, BCAS2, TSEN2, SACK1D, LIPK, PPP2R2C, MICOS13,
HSD11B1L, RPL29, RBM25, UBR7, GON7, LARP4, UNC119, TRAPPC2L, GALNS, JKAMP, CCDC77, CTXN1, SNRPA, ACTMAP, MARCHF6, GTF2IRD2B, ABCC5, ACTRT3, OSBPL1A, CLDN12, FOS, NFKBID, NCF4, NDUFS3, KBTBD4,
MRC1, RNF141, MED23, MTHFR, CLCN6, SYT5, TRIM26, MARK3, L3HYPDH, GCGR, SUCO, RAB36, ZBTB35, VDAC1, CYP2R1, NUFIP2, KCTD21, TUBGCP3, PNMA1, VPS28, ADGRG6, DPY19L4, HSPB8, SNRPB2, DYRK3,
KLK6, EIF2D, ZMYND8, ETFRF1, DNAI7, EIF3CL, EIF3C, ARL4A, MLF1, WDR5, ENTPD5, BBOF1, LRATD2, SMARCD2, KPNA5, USP21, CPNE3, DPY19L1, SCYL3, BEND3, NUP62, IL4I1, ATF5, MYC, SLC12A7,
CCDC34, PRKAR1A, DAGLA, CYC1, ISY1-RAB43, ISY1, ING2, ARL14EPL, IGSF9, KDM5A, RALB, RFC2, SERP1, SLC39A6, TCF25, PPP1R15A, PKIG, DYNC2I1, CCDC57, TIGD4, ARFIP1, ZC3H3, TNPO1, CCDC71, STX2,
OR13D1, CEP112, PRIM2, A2ML1, GEMIN8, ACBD6, SURF4, C20orf203, SAMD4B, EPS15L1, MSI2, ADK, PPME1, TMEM184C, AZIN2, RNF126, FOXN2, POLR3E, PACRGL, SLC25A27, CYP39A1, ZNF771, EHD1, AP1S1, C2CD3,
GIPC1, PHC2, PRR7, NCOA5, ANKRD42, CASP9, ZBTB38, ARAP3, C12orf75, SPG21, ZBTB20, RUVBL2, GYS1, LRRC56, DAGLB, RTEL1, NR2C2, DYNC2LI1, C7orf57, CNOT8, EIF2AK2, SERTAD3, GSTA4, MPDZ, TRAF6,
RAG1, PES1, CD164L2, CETN1, CCDC107, KMT2A, IQCC, MARCHF5, CPEB3, POMT2, GSTZ1, GPR6, AGR3, TMEM161A, PTGR2, CCDC88A, GPR137, MVD, DYRK1A, OTUB1, VCF2, ZNF446, GML, FBXO31, KDM4C,
DGAT1, ZFPL1, CDCA5, BCL2L1, NFE2L1, DYNLT2B, IQCH, AAGAB, NES, JADE1, ADCK2, MCRIP1, TTLL1, MRPL44, BAZ2A, ITSN2, PRDX6, DNAAF11, JMJD8, NPHP1, TMIE, HDHD2, CTU1, ZC3H11A, AJM1,
DRG2, TMPO, MSMO1, HMGN2, LRRC73, GTF2IRD2, NQO1, G2E3, TMEM232, FAM13A, PPP1R16A, TMEM231, TOR2A, NR2F6, SF3A1, CCDC157, TRIM56, AURKAIP1, GPR180, MAFA, KIAA0232, BAD, ELK3, OVCA2, NAP1L1,
MAN1B1, MINPP1, NMNAT1, MAPRE3, LZIC, SPICE1, DENND1A, TXNDC9, EIF5B, TSPYL1, ATXN7L3, YWHAZ, PPIC, B4GAT1, KANSL3, ZNF394, TPRG1L, ASXL2, TTC39A, NUCB2, ACOX3, CNDP2, TRUB2, COQ4, NUF2,
PABPC4L, MTERF2, SMPD2, PPIL6, PPP1R27, ITGB1BP1, CPSF3, NCAPH2, LMF2, TOM1L1, CYB561, CSTPP1, GTPBP3, SELENOH, PRDM4, ADI1, PUM1, RUFY2, NSFL1C, EIF2S2, IPO4, SNX33, MXD4, FAM161A, DCAF6,
ZP3, RAB11FIP2, PIAS2, KATNAL2, LOC102724560, CBS, RPL22, TBC1D32, ORAI2, CCNL1, IFT57, GDI2, MLEC, LONP2, ABCC11, DUSP2, MIB2, CREG2, UPRT, METTL16, CD55, CLK4, GDI1, TXLNA, JADE2,
PMP22, UBE2Z, SOS1, SIAH2, SDE2, MYLK4, BCAR3, CHERP, ZHX2, USP11, EIF2A, CLASP1, DYNLRB2, POLR2J3, SACK1A, TNPO3, IFT54, YWHAQ, MPC2, NCOA3, PDIA6, STK11IP, OSCP1, C19orf48P, OR6B3,
NR2C2AP, TADA2B, CFAP184, ZBBX, PAQR4, KLK13, CEP41, DCAF1, OPRD1, RUFY1, CENPS-CORT, CENPS, BSCL2, ARFGAP1, GKAP1, MORN2, DHX57, CXorf58, LETM1, CGN, SPATA4, VPS13C, PARVB, ERCC5, PPP2CB,
ZNF324, YBX1, CPE, ZNF891, ZNF10, MRNIP, TPST2, SERP2, VPS29, RAD9B, FANK1, ELN, RBM12, CPNE1, ARMC9, MYG1, CALR3, C19orf44, CNIH1, IGSF11, THTPA, NAA50, PEX3, ADAT2, PRAME,
POLQ, PRSS21, NELFB, ARL6, AGTRAP, STAM2, CGGBP1, TMX4, CIPC, SPOPL, PCNX4, PALM2AKAP2, NPRL3, NKIRAS1, ICE2, CD83, NFATC3, ING1, ZBTB8B, RPL10A, ZFHX3, PSMD6, TOMM20L, C16orf46, COPS3,
CTPS2, CLN3, TCEAL9, ADGRL1, SIK2, STAT1, DDX3X, CABCOCO1, IFNGR2, ELP1, ABITRAM, MICA, BTBD9, NOTCH2NLC, SYNC, HTATSF1, UBXN6, TRIT1, KIFC3, DCP1A, U2AF2, BANP, NUP155, UBR1, DNAAF3,
SNX25, CFAP97, EXOC5, ERCC1, AP5M1, EPRS1, HACD4, E4F1, TMEM132A, RSPH3, MTF2, ELMOD2, ATG5, DOCK10, STAMBP, NDUFB4, COL6A5, RSBN1L, FAM222A, C3orf38, SAXO2, EFL1, SPCS1, GLT8D1, DPP9
